Organism: Homo sapiens
Source: miEAA, TransmiR Transcription factors precursor

microRNAs (181):
hsa-let-7g hsa-mir-10392 hsa-mir-10393 hsa-mir-10396a hsa-mir-10399 hsa-mir-106b hsa-mir-11401 hsa-mir-1200 hsa-mir-12133 hsa-mir-12136 hsa-mir-1229 hsa-mir-1234 hsa-mir-1238 hsa-mir-1244-1 hsa-mir-1255a hsa-mir-1278 hsa-mir-1294 hsa-mir-1296 hsa-mir-1302-10 hsa-mir-1302-3 hsa-mir-1302-5 hsa-mir-139 hsa-mir-145 hsa-mir-181a-2 hsa-mir-181b-2
hsa-mir-1827 hsa-mir-186 hsa-mir-1908 hsa-mir-1909 hsa-mir-1914 hsa-mir-1915 hsa-mir-1976 hsa-mir-2052 hsa-mir-22 hsa-mir-223 hsa-mir-2467 hsa-mir-25 hsa-mir-26a-1 hsa-mir-3064 hsa-mir-30c-1 hsa-mir-30e hsa-mir-3122 hsa-mir-3124 hsa-mir-3143 hsa-mir-3164 hsa-mir-3183 hsa-mir-3196 hsa-mir-3198-2 hsa-mir-320e hsa-mir-330
hsa-mir-34b hsa-mir-34c hsa-mir-3605 hsa-mir-3609 hsa-mir-3648-2 hsa-mir-3666 hsa-mir-3681 hsa-mir-3922 hsa-mir-3935 hsa-mir-3942 hsa-mir-3945 hsa-mir-4260 hsa-mir-4269 hsa-mir-4279 hsa-mir-4280 hsa-mir-4293 hsa-mir-4430 hsa-mir-4435-1 hsa-mir-4435-2 hsa-mir-4437 hsa-mir-4440 hsa-mir-4441 hsa-mir-4448 hsa-mir-4451 hsa-mir-4457
hsa-mir-4462 hsa-mir-4472-2 hsa-mir-4477b hsa-mir-4485 hsa-mir-4498 hsa-mir-4507 hsa-mir-4513 hsa-mir-4530 hsa-mir-4537 hsa-mir-4538 hsa-mir-4539 hsa-mir-4634 hsa-mir-4638 hsa-mir-4648 hsa-mir-4666a hsa-mir-4673 hsa-mir-4680 hsa-mir-4703 hsa-mir-4713 hsa-mir-4729 hsa-mir-4745 hsa-mir-4747 hsa-mir-4748 hsa-mir-4764 hsa-mir-4777
hsa-mir-4796 hsa-mir-491 hsa-mir-492 hsa-mir-5047 hsa-mir-5087 hsa-mir-5088 hsa-mir-5092 hsa-mir-5100 hsa-mir-5189 hsa-mir-5192 hsa-mir-568 hsa-mir-5684 hsa-mir-5687 hsa-mir-5696 hsa-mir-5700 hsa-mir-5704 hsa-mir-576 hsa-mir-6079 hsa-mir-612 hsa-mir-6127 hsa-mir-613 hsa-mir-616 hsa-mir-617 hsa-mir-618 hsa-mir-619
hsa-mir-629 hsa-mir-638 hsa-mir-647 hsa-mir-648 hsa-mir-6514 hsa-mir-661 hsa-mir-663a hsa-mir-671 hsa-mir-6720 hsa-mir-6721 hsa-mir-6730 hsa-mir-6732 hsa-mir-6735 hsa-mir-6738 hsa-mir-6743 hsa-mir-6745 hsa-mir-6751 hsa-mir-6758 hsa-mir-6762 hsa-mir-6766 hsa-mir-6769b hsa-mir-6771 hsa-mir-6775 hsa-mir-6779 hsa-mir-6780a
hsa-mir-6787 hsa-mir-6790 hsa-mir-6793 hsa-mir-6796 hsa-mir-6800 hsa-mir-6823 hsa-mir-6825 hsa-mir-6833 hsa-mir-6844 hsa-mir-6847 hsa-mir-6849 hsa-mir-6857 hsa-mir-6859-3 hsa-mir-6859-4 hsa-mir-6860 hsa-mir-6872 hsa-mir-6876 hsa-mir-6880 hsa-mir-6885 hsa-mir-6890 hsa-mir-711 hsa-mir-7854 hsa-mir-7976 hsa-mir-8066 hsa-mir-9-3
hsa-mir-92b hsa-mir-93 hsa-mir-939 hsa-mir-9718 hsa-mir-9903 hsa-mir-9986

microRNA set: VDR
